TANC1 (Homo sapiens): relations recorded in curated interaction databases

TANC1 interacts with ACTB (HPRD) [PMID 15673434]; AGAP1 (BioGRID) [PMID 35271311]; AGAP3 (BioGRID) [PMID 35271311]; BAG5 (BioGRID) [PMID 32850835]; BICD2 (BioGRID) [PMID 28718761]; BRD2 (BioGRID) [PMID 31753913]; C11orf52 (BioGRID) [PMID 34079125]; C12orf57 (BioGRID) [PMID 35271311]; CAMK2A (HPRD) [PMID 15673434]; CASK (HPRD) [PMID 15673434]; CDH1 (BioGRID) [PMID 25468996]; CEP128 (IntAct/BioGRID) [PMID 26638075]; CNTRL (IntAct/BioGRID) [PMID 26638075]; CTNNB1 (BioGRID) [PMID 34079125]; DLG1 (IntAct/HPRD) [PMID 15673434, 29144123, 30126976]; DLG4 (IntAct/HPRD) [PMID 15673434, 29144123, 30126976]; DLGAP1 (HPRD) [PMID 15673434]; DNAJC5 (BioGRID) [PMID 33957083]; DVL2 (BioGRID) [PMID 36398662]; DYNC1LI2 (BioGRID) [PMID 28718761]; DYRK1A (BioGRID) [PMID 31024071]; EPHA1 (IntAct/BioGRID) [PMID 35384245]; ESR1 (IntAct/BioGRID) [PMID 31527615]; EZR (BioGRID) [PMID 34079125]; FBXW11 (BioGRID) [PMID 25332235].
TANC1 interacts with FGFR1 (IntAct/BioGRID) [PMID 35384245]; FGFR4 (IntAct/BioGRID) [PMID 35384245]; FKBP8 (BioGRID) [PMID 32877691]; FLOT1 (BioGRID) [PMID 34079125]; GBF1 (BioGRID) [PMID 31519766]; GJA1 (BioGRID) [PMID 34079125]; GOLGA1 (BioGRID) [PMID 34079125]; GRIA1 (HPRD) [PMID 15673434]; GRIN2B (HPRD) [PMID 15673434]; GSK3A (BioGRID) [PMID 36779422]; GSK3B (BioGRID) [PMID 36779422]; H2AC12 (IntAct/BioGRID) [PMID 30021884]; HNRNPL (BioGRID) [PMID 28611215]; HOMER1 (HPRD) [PMID 15673434]; HSPA8 (IntAct/BioGRID) [PMID 29568061]; INA (HPRD) [PMID 15673434]; KRAS (BioGRID) [PMID 30639242, 34079125]; LCK (BioGRID) [PMID 34079125]; LYN (BioGRID) [PMID 34079125]; MAPRE1 (BioGRID) [PMID 34079125]; MAPRE3 (BioGRID) [PMID 34079125]; MOV10 (BioGRID) [PMID 22658674]; MYC (BioGRID) [PMID 29467282]; NIN (BioGRID) [PMID 28718761]; NINL (IntAct/BioGRID) [PMID 26638075, 28718761].
TANC1 interacts with NRAS (BioGRID) [PMID 30639242]; NTRK1 (BioGRID) [PMID 25921289]; NXF1 (BioGRID) [PMID 22658674]; OCLN (BioGRID) [PMID 34079125]; PARD3 (BioGRID) [PMID 34079125]; PATJ (IntAct) [PMID 29144123, 30126976]; PCM1 (IntAct/BioGRID) [PMID 26638075, 34079125]; PFN1 (BioGRID) [PMID 34079125]; PHLPP1 (BioGRID) [PMID 33397691]; PKHD1 (BioGRID) [PMID 34079125]; PLEKHA4 (BioGRID) [PMID 31091453]; PTGES3 (BioGRID) [PMID 33961781]; PTPRK (IntAct/BioGRID) [PMID 27880917]; RAB35 (BioGRID) [PMID 34079125]; RAC1 (BioGRID) [PMID 31871319]; RAC3 (BioGRID) [PMID 31871319]; RET (BioGRID) [PMID 26638075, 34079125]; RHOF (BioGRID) [PMID 31871319]; RHOG (BioGRID) [PMID 31871319]; RHOJ (BioGRID) [PMID 31871319]; RMDN3 (BioGRID) [PMID 32877691]; RNF43 (BioGRID) [PMID 34702444]; ROR2 (IntAct/BioGRID) [PMID 35384245]; SCRIB (IntAct) [PMID 29144123, 30126976]; SFN (IntAct/BioGRID) [PMID 36931259].
TANC1 interacts with SHANK1 (HPRD) [PMID 15673434]; SNTB1 (IntAct) [PMID 29144123, 30126976]; SNX27 (BioGRID) [PMID 34315543]; SPTAN1 (HPRD) [PMID 15673434]; SQSTM1 (BioGRID) [PMID 34079125]; STYK1 (IntAct/BioGRID) [PMID 35384245]; TAX1BP3 (BioGRID) [PMID 33961781]; TOP3B (BioGRID) [PMID 35748872]; TP53 (BioGRID) [PMID 18677113]; TRIM24 (BioGRID) [PMID 31753913]; TRIM52 (BioGRID) [PMID 33961781]; TRIM67 (BioGRID) [PMID 36215168]; VCL (BIND/BioGRID) [PMID 15163412, 34079125]; VIRMA (BioGRID) [PMID 29507755]; YWHAB (IntAct/BioGRID) [PMID 36931259]; YWHAE (IntAct/BioGRID) [PMID 36931259]; YWHAG (IntAct/BioGRID) [PMID 36931259]; YWHAH (IntAct/BioGRID) [PMID 36931259]; YWHAQ (IntAct/BioGRID) [PMID 36931259]; YWHAZ (IntAct/BioGRID) [PMID 36931259]; ZMYND8 (BioGRID) [PMID 31753913]; ZNRD2 (BioGRID) [PMID 33961781]; ZYX (BioGRID) [PMID 34079125].